Gene set: GOBP_NEGATIVE_REGULATION_OF_RIBOSOME_BIOGENESIS
Species: Mus musculus
Database: MSigDB 2026.2.Mm, GO biological process
Description: negative regulation of ribosome biogenesis
Exact source: GO:0090071

Members (5):
Cdkn2a, Kat2b, Nudt16, Pten, Rbm10
